Relations of Homo sapiens TAF11 in MSigDB transcription factor motif sets, through Pathway Commons

TAF11 has its expression controlled by AHR; ATF3; ATF4; E4F1; EGR1; EGR2; EGR3; ELK1; FOXO4; GABPA; GABPB2; MAX; MYC; NR1H3; PAX2; PAX3; PAX4; SP1; TCF3; ZBTB14.